# NONHSAG052036

Organism: Homo sapiens
Source: miEAA, NPInter precursor

microRNAs (2):
- hsa-mir-148a
- hsa-mir-148b
